Organism: Homo sapiens
Source: Harmonizome dataset Pathway Commons Protein-Protein Interactions
Set type: interacting protein
Association: protein-protein associations from low-throughput or high-throughput protein-protein interaction data
Measurement: association by data aggregation

Genes (562):
ACOT9, ACTB, ACTC1, ACTN1, ACTR2, ACTR3, AGBL1, AHNAK, AIFM1, AIMP1, AIMP2, AKAP1, AKAP8, ALKBH7, ALYREF, ANXA2, AP2M1, ARSB, ASPH, ATAD3A, ATP5F1A, ATP5F1B, ATP5F1C, ATP5F1D, ATP5PB,
ATP5PD, ATP9A, AURKB, BCAS2, BCLAF1, BMS1, BRI3BP, BYSL, C1QBP, CAPRIN1, CAPZB, CAVIN1, CAVIN3, CCAR1, CCDC86, CCT2, CCT3, CCT4, CCT5, CCT6A, CCT7, CCT8, CDC42, CDC5L, CDK2AP1,
CHCHD1, CHD4, CHLSN, CIRBP, CKAP4, CLTC, CNP, CPSF1, CPSF2, CPSF6, CPSF7, CPT1A, CSDE1, CSTF3, CTCF, DAP3, DARS1, DAZAP1, DBN1, DDOST, DDRGK1, DDX1, DDX17, DDX18, DDX21,
DDX23, DDX27, DDX28, DDX3X, DDX47, DDX5, DDX50, DDX54, DDX56, DDX6, DECR1, DEK, DHCR24, DHX15, DHX16, DHX30, DHX9, DKC1, DNAH2, DNAJB11, DNAJC13, DNAJC9, DPY30, DRG1, EEF1B2,
EEF1D, EEF1G, EFTUD2, EIF2S1, EIF2S3, EIF3A, EIF3B, EIF3C, EIF3D, EIF3E, EIF3F, EIF3G, EIF3H, EIF3I, EIF3K, EIF3L, EIF3M, EIF4A1, EIF4B, EIF4G1, EIF4G3, EIF4H, ELAVL1, EMG1, EP400,
EPB41L1, EPB41L5, EPRS1, ESF1, ESR1, ESYT1, ESYT2, EWSR1, EXOSC4, EXOSC5, EXOSC6, FAM120A, FAR1, FASTKD2, FBL, FGFBP1, FIP1L1, FLNA, FLNB, FMR1, FTSJ3, FUBP1, FUBP3, FUS, FXR1,
G3BP1, G3BP2, GEMIN5, GLYR1, GNB1, GNB2, GNB4, GNL2, GNL3, GOLGA2, GPATCH4, GRWD1, GSN, GTF2I, GTF3C1, GTF3C2, GTF3C4, GTF3C5, GTPBP10, GTPBP4, H1-1, H1-10, H1-5, H4C6, HACD3,
HADHA, HADHB, HAP1, HARS2, HDAC1, HDAC2, HDLBP, HEXIM1, HNF4A, HNRNPA0, HNRNPA1, HNRNPA1L2, HNRNPA2B1, HNRNPA3, HNRNPAB, HNRNPC, HNRNPD, HNRNPDL, HNRNPF, HNRNPH1, HNRNPK, HNRNPL, HNRNPM, HNRNPR, HNRNPU,
HNRNPUL1, HNRNPUL2, HP1BP3, HPSE, HSD17B4, HSPA1B, HSPA5, HSPA8, HSPA9, HSPD1, IARS1, IFI16, IGF2BP2, IGF2BP3, ILF2, ILF3, IMP3, IMPDH2, INTS1, IQGAP1, JUP, KARS1, KCTD12, KHDRBS1, KHSRP,
KPNA2, KPNB1, LACTB, LAMA5, LARP1, LARP4, LARS1, LRPPRC, LRRC59, LUC7L3, LUZP2, LYAR, MAGT1, MARK2, MARS1, MATR3, MCM3, MCM5, ME2, MICU1, MICU2, MIDEAS, MKI67, MOGS, MPHOSPH10,
MRM1, MRPL12, MRPL15, MRPL18, MRPL40, MRPL41, MRPL48, MRPL9, MRPS12, MRPS14, MRPS15, MRPS16, MRPS17, MRPS18B, MRPS2, MRPS23, MRPS26, MRPS27, MRPS28, MRPS31, MRPS34, MRPS35, MRPS7, MRPS9, MTDH,
MTFMT, MTREX, MYBBP1A, MYH14, MYH9, MYL6, MYO1B, MYO1C, MYO6, NAA38, NAP1L1, NARS1, NAT10, NCAPD3, NELFE, NIPSNAP1, NOA1, NOC2L, NOC3L, NOC4L, NOLC1, NOM1, NONO, NOP14, NOP16,
NOP2, NOP53, NOP56, NOP58, NOP9, NPM1, NSD2, NSUN2, NUCLEOLIN, NUDT21, NUMA1, NUP153, ONECUT1, PABPC1, PABPN1, PARP1, PCBP1, PELP1, PES1, PGAM5, PHF5A, PKP3, PLCD3, PLK1, PLRG1,
PNO1, PNPLA6, POLD1, POLR1A, POLR1C, POLR1G, POLR2A, POLR2B, POLR2C, POLR2E, POLR2I, POLRMT, POP1, PPP1CA, PPP1R10, PRKDC, PRMT1, PRP4K, PRPF19, PRPF3, PRPF4, PRPF6, PRPF8, PRRC2C, PSIP1,
PTBP1, PTCD3, PTN, PTRH2, PUF60, PUM3, PUS1, PYCR3, QARS, RARS1, RBBP4, RBBP7, RBM14, RBM15, RBM17, RBM19, RBM26, RBM28, RBM3, RBM39, RBM42, RBMX, RPL10, RPL10A, RPL11,
RPL13, RPL13A, RPL14, RPL15, RPL17, RPL18, RPL18A, RPL19, RPL21, RPL22, RPL23, RPL23A, RPL24, RPL26, RPL26L1, RPL27, RPL27A, RPL3, RPL31, RPL32, RPL35, RPL36, RPL36A, RPL36AL, RPL37A,
RPL38, RPL4, RPL5, RPL6, RPL7, RPL7A, RPL8, RPLP0, RPLP1, RPLP2, RPN1, RPN2, RPS10, RPS11, RPS12, RPS13, RPS14, RPS15, RPS15A, RPS16, RPS17, RPS18, RPS2, RPS20, RPS23,
RPS24, RPS25, RPS26, RPS27, RPS28, RPS29, RPS3, RPS3A, RPS4X, RPS6, RPS7, RPS8, RPS9, RPSA, RRP12, RRS1, RSL1D1, RTCA, RTCB, RTRAF, RUVBL1, RUVBL2, SART1, SCYL2, SDAD1,
SERBP1, SF3B1, SF3B2, SF3B3, SF3B4, SF3B5, SFPQ, SGPL1, SHOC2, SLC1A3, SLC25A3, SLC25A5, SLC27A2, SLC3A2, SLIRP, SLTM, SND1, SNRNP200, SNRNP70, SNRPA1, SNRPB2, SNRPC, SNRPD1, SNRPD2, SNRPD3,
SNRPE, SNU13, SOX15, SPTAN1, SPTBN1, SREK1, SRP14, SRP9, SRPK1, SRPK2, SRPRA, SRPRB, SRRM1, SRRM2, SRSF1, SRSF11, SRSF2, SRSF3, SRSF6, SRSF7, SSR4, STAU1, STRAP, SUMO1, SUPT16H,
SYNCRIP, SYNE1, TAF15, TARDBP, TARS2, TBL2, TCOF1, TCP1, TECR, TF, TFB2M, TFRC, THBS1, THRAP3, TIAL1, TJP1, TMEM109, TOP1, TOP2A, TOP2B, TOX4, TRIM28, TRIP12, TRMT112, TRMT6,
TRMT61A, TSLIG3B, TSR1, TUBA4A, TUBB, TUFM, U2AF2, U2SURP, UBA52, UBAP2L, UBB, UBC, UBTF, UFL1, UNC45A, UPF1, USP10, USP39, USP7, UTP14A, UTP23, WDR36, XRCC6, XRN2, YBX1,
YBX3, YTHDF2, ZC3H11A, ZC3H15, ZC3H4, ZC3HAV1, ZCCHC3, ZFP91, ZFR, ZHX1, ZNF326, ZNF787

Gene list: UTP3
UTP3, small subunit (SSU) processome component, homolog (S. cerevisiae).  (NCBI Entrez Gene Database, 57050)
Link: http://www.ncbi.nlm.nih.gov/gene/57050
